Gene set: type i interferon receptor binding
Species: Homo sapiens
Database: Harmonizome dataset GO Molecular Function Annotations
Description: Interacting selectively and non-covalently with an interferon-type I receptor, a heterodimeric complex composed of an alpha subunit (IFNAR1) and a beta subunit (IFNAR2). (Gene Ontology, GO_0005132)
Link: http://amigo.geneontology.org/amigo/term/GO:0005132
Set type: molecular function
Association: gene-molecular function associations from curated gene annotations
Measurement: association by literature curation

Genes (15):
IFNA10, IFNA14, IFNA16, IFNA17, IFNA2, IFNA21, IFNA4, IFNA5, IFNA6, IFNA7, IFNA8, IFNB1, IFNE, IFNK, IFNW1
